# nucleocytoplasmic transport (GO:0006913)

Organism: Danio rerio
Source: FishEnrichr library GO Biological Process GeneRIF
Set type: genes linked to the term through PubMed papers that mention both

Genes (10):
- 192346
- smarcc1a (SWI/SNF related BAF chromatin remodeling complex subunit C1a)
- gata5 (GATA binding protein 5)
- nup62l (nucleoporin 62 like)
- rangrf (RAN guanine nucleotide release factor)
- ghrb (growth hormone receptor b)
- ghra (growth hormone receptor a)
- sox2 (SRY-box transcription factor 2)
- mkks (MKKS centrosomal shuttling protein)
- fscn1a (fascin actin-bundling protein 1a)
